# Cerebral white matter atrophy

Organism: Homo sapiens
Source: DisGeNET, all sources
Class: Anatomical Abnormality

Score 0.1 to 0.3 (20):
- CREBBP (CREB binding lysine acetyltransferase)
- ATXN2 (ataxin 2)
- SLC35A2 (solute carrier family 35 member A2)
- CNTNAP1 (contactin associated protein 1)
- CDK13 (cyclin dependent kinase 13)
- DPM2 (dolichyl-phosphate mannosyltransferase subunit 2, regulatory)
- PLAA (phospholipase A2 activating protein)
- COG5 (component of oligomeric golgi complex 5)
- PHGDH (phosphoglycerate dehydrogenase)
- ASXL2 (ASXL transcriptional regulator 2)
- HACE1 (HECT domain and ankyrin repeat containing E3 ubiquitin protein ligase 1)
- TRAPPC11 (trafficking protein particle complex subunit 11)
- ROGDI (rogdi atypical leucine zipper)
- UBA5 (ubiquitin like modifier activating enzyme 5)
- HYCC1 (hyccin PI4KA lipid kinase complex subunit 1)
- TBCK (TBC1 domain containing kinase)
- IBA57 (iron-sulfur cluster assembly factor IBA57)
- UNC80 (unc-80 subunit of NALCN channel complex)
- ALG11 (ALG11 alpha-1,2-mannosyltransferase)
- NPHP3-ACAD11 (NPHP3-ACAD11 readthrough (NMD candidate))

UMLS: C4022735
